Gene set: escrt complex
Species: Homo sapiens
Database: Harmonizome dataset COMPARTMENTS Text-mining Protein Localization Evidence Scores
Description: An endosomal sorting complex required for transport. (Gene Ontology, GO_0036452)
Set type: cellular component
Association: protein-cellular component associations from automated text-mining of biomedical literature
Measurement: association by text-mining

Genes (144):
TSG101, VPS4A, CHMP6, CHMP3, VPS25, VPS36, CHMP4A, SNF8, VPS28, CHMP4B, HGS, CHMP2A, STAM, CHMP1A, VPS37C, NEDD4, CHMP5, VPS4B, USP8, STAM2, EGFR, SPRY2, VPS37A, CHMP7, CHMP2B,
PHF20, VTA1, STAMBP, PTPN23, RAB34, CEP55, CHMP4C, SPRY1, ELL, AHRR, UBAP1, RNF11, PLPP6, CAPN7, SCAMP3, NEDD4L, WWP1, EEA1, VPS37B, TOM1, TOM1L1, ZFYVE9, DNAH8, UBD, TOM1L2,
PDXK, PRKN, MYLIP, PDCD6IP, ISG15, CXCR4, MITD1, DTX3L, NOTCH1, STAU1, RNF126, CBL, APLF, BROX, SPAST, CC2D1B, LRSAM1, ISG20, ARRDC4, TOLLIP, CC2D1A, RNF115, RNF41, ARRDC1, LMTK2,
MGRN1, UBE4B, AGAP3, RILP, AP1G2, PIK3C3, STX12, VPS54, STAB1, SNX15, FIGN, RAB28, CD2AP, ITCH, GGA2, KATNA1, GGA3, VIPR2, ARRB1, CCR4, IL4R, NPLOC4, RAB11B, TNIK, RAD23B,
SNX2, IQGAP1, WWP2, SPART, KDR, SH3GL2, SCAMP2, OPTN, GIPC1, RAB25, GGA1, RAB43, UBE2D2, CDKN2B, PIKFYVE, UBE2N, CALCOCO2, RGPD3, STAB2, SNX1, SEPTIN6, EPHB1, VPS35, YIPF1, ATG5,
CD63, DAB2, PLEK, SORT1, CXCL12, CXCR1, GRB2, TRPC6, RANBP2, ATG7, DVL2, BST2, PARD6A, CXCR2, SEPTIN7, CSF2RA, TBK1, KCNN4, ROCK1P1
